Organism: Homo sapiens
Source: ChEA3 tissue library, other lower GI
Content: genes co-expressed with the factor in samples of this tissue

Co-expressed genes (300):
OXER1, ZNF428, MAMSTR, OXA1L, PRDX2, GAL3ST4, LDOC1, TMEM8B, EGLN2, SF3A2, ZNF358, SARDH, POLR2C, PCIF1, YIF1A, TCEA2, B4GAT1, DCAF15, MLF2, ABHD14B, SYNGR1, USP11, RAB11B, AP2A1, VMA22,
PRCC, AIP, SGTA, RADIL, CLEC11A, RNF167, RPLP1, MUL1, MAD2L2, EEFSEC, CA15P1, SHFL, C1QTNF4, MAP1S, HSD17B1, ZNF703, WBP1, STARD3, RP11-641A6.5, POLR2E, APBB1, SEZ6L2, STMN3, C19orf48P, PRAF2,
NDUFA10, PRKCSH, TMED1, TMEM119, TPRA1, TMEM9, SNAPC2, SLC25A6, NACAD, DNAJC4, F10, RHOG, RAP1AP, DDAH2, PLD3, KCTD17, GHDC, CD99, NFYC, PUF60, PALM, SNHG32, RP11-983G14.3, OLFM2, SF3B4,
KDELR1, RP11-178D12.2, RAB34, RAB24, DUTP5, TSSC4, TMEM109, UBXN1, TAB1, MDK, AC092610.12, RP11-640N20.9, TRBV4-2, BCKDHA, BOK, HNRNPKP5, MCRIP1, RAB3A, TCEAL5, GET3, PRKACA, DCTN1, SSBP4, CHCHD6, ASMTL,
RGS10, ERGIC3, B3GAT3, NAXE, BLVRB, TRBV4-3, RP11-439A17.5, RPSAP2, THAP8, ACD, RPS5, RTN4R, APEX1, DBN1, B4GALT7, RASSF1, TEX264, BRAT1, PEMT, ERCC1, UNC45A, R3HCC1, MAF1, LY86, LY6E,
SNX17, RTL8C, BRPF1, PAICSP5, KLK6, ARFRP1, BAD, VEGFB, CLASRP, PYCARD, AC012314.1, AC012314.2, AC012314.3, AC012314.4, AC012314.5, AC012314.6, AVPI1, ECSIT, EEF1D, FUOM, TM9SF1, BABAM1, BCKDK, RAB5C, SGF29,
PPP5C, NRM, TUFM, AP1S1, GDI1, SSR2, KLF2P2, RPL35P9, AP000889.1, CNTFR, TMED9, TACO1, KRT17P2, PRMT1, EEF1A1P20, HAAO, SIX5, FOXRED2, B4GALT2, NKIRAS2, RHOC, WDR83OS, CDK4, LRP3, ALDH7A1P1,
GTPBP6, CDIP1, FBXO36P1, RPL18A, RARRES2, ATRAID, KLF16, DYRK1B, IRF2BP1, U82695.5, G6PC3, RPS8P10, PRR14, TMEM219, PCGF7P, LGALS3BP, HNRNPA1P69, CUTA, CCS, PTPN23, ZNF628, DCTN3, NABP2, MDH2, RBM42,
CUEDC2, NOB1, RP11-196G11.1, SCAF1, PYCR1, POLD2, IPO13, ALKBH7, KEAP1, CAVIN3, MCOLN1, FAHD2CP, NAT14, RNH1, PIGT, TXN2, STX10, RARG, NPM3, PAGE4, MANBAL, PKIG, MFAP2, THYN1, RPL35A,
DNAJC30, YBX1P2, NRBP1, HSPA12B, DCTN2, POU2AF3, IGBP1, SIGMAR1, FKBP11, GPS1, RPL18, NPC2, MED16, LAGE3, AC079776.4, ATP6V0D1, RPP25L, AP2S1, FIBP, ISOC2, ERAL1, IPO4, NDUFS3, RHO, EIF3G,
STOML2, RBCK1, SEC61B, TRIP6, CSDC2, SAT2, JAGN1, RP11-708L7.7, RP11-195F19.5, NT5DC2, TMEM256-PLSCR3, BTBD2, STX5, GPATCH3, PES1, NUBP2, PTMS, LHPP, CLTA, WDR46, UBE2M, PLOD3, NFKBIL1, SIRT6, ZBTB48,
CPNE1, GABARAP, LMAN2, ZNF581, SIVA1, LAMTOR1, RPL12P30, C1orf94, POMGNT2, RAMP1, HIRIP3, ST13P20, PSMD8, LSM2, MAGEH1, RPS23, HCFC1R1, DDX39A, GABARAPL2, MRPL38, POLDIP3, PDLIM2, SUPT4H1, MTCYBP23, MXD4

Transcription factor: ZNF775 (zinc finger protein 775)
